TPM3
Homo sapiens, miEAA, NPInter mature

microRNAs (102):
- hsa-miR-1-3p
- hsa-miR-105-3p
- hsa-miR-1178-3p
- hsa-miR-1227-3p
- hsa-miR-1252-5p
- hsa-miR-1263
- hsa-miR-1265
- hsa-miR-1283
- hsa-miR-130a-3p
- hsa-miR-132-3p
- hsa-miR-136-3p
- hsa-miR-143-3p
- hsa-miR-1827
- hsa-miR-185-3p
- hsa-miR-186-3p
- hsa-miR-187-3p
- hsa-miR-188-3p
- hsa-miR-18a-3p
- hsa-miR-18b-3p
- hsa-miR-1912-3p
- hsa-miR-194-3p
- hsa-miR-19a-3p
- hsa-miR-19b-1-5p
- hsa-miR-19b-2-5p
- hsa-miR-204-5p
- hsa-miR-2052
- hsa-miR-206
- hsa-miR-211-5p
- hsa-miR-212-5p
- hsa-miR-218-2-3p
- hsa-miR-221-3p
- hsa-miR-222-3p
- hsa-miR-224-3p
- hsa-miR-23a-3p
- hsa-miR-23b-3p
- hsa-miR-29b-1-5p
- hsa-miR-301a-3p
- hsa-miR-301b-3p
- hsa-miR-3065-3p
- hsa-miR-30b-3p
- hsa-miR-30d-3p
- hsa-miR-30e-3p
- hsa-miR-3153
- hsa-miR-3163
- hsa-miR-3169
- hsa-miR-3173-3p
- hsa-miR-3194-5p
- hsa-miR-3199
- hsa-miR-32-3p
- hsa-miR-330-3p
- hsa-miR-335-3p
- hsa-miR-33a-3p
- hsa-miR-340-3p
- hsa-miR-365a-3p
- hsa-miR-365b-3p
- hsa-miR-369-3p
- hsa-miR-373-3p
- hsa-miR-409-3p
- hsa-miR-410-3p
- hsa-miR-425-5p
- hsa-miR-4282
- hsa-miR-4292
- hsa-miR-4306
- hsa-miR-4307
- hsa-miR-4318
- hsa-miR-4320
- hsa-miR-4328
- hsa-miR-4644
- hsa-miR-4735-3p
- hsa-miR-4770
- hsa-miR-489-3p
- hsa-miR-491-3p
- hsa-miR-493-3p
- hsa-miR-493-5p
- hsa-miR-495-3p
- hsa-miR-499a-3p
- hsa-miR-513a-3p
- hsa-miR-520d-3p
- hsa-miR-520g-3p
- hsa-miR-520h
- hsa-miR-522-3p
- hsa-miR-524-3p
- hsa-miR-532-3p
- hsa-miR-548m
- hsa-miR-548n
- hsa-miR-548t-5p
- hsa-miR-548v
- hsa-miR-561-3p
- hsa-miR-5688
- hsa-miR-589-3p
- hsa-miR-592
- hsa-miR-607
- hsa-miR-6088
- hsa-miR-613
- hsa-miR-615-3p
- hsa-miR-616-3p
- hsa-miR-650
- hsa-miR-760
- hsa-miR-766-3p
- hsa-miR-889-3p
- hsa-miR-940
- hsa-miR-944
